Hypertension, Renal
Homo sapiens, Harmonizome dataset CTD Gene-Disease Associations

Link: http://ctdbase.org/detail.go?type=disease&acc=MESH:D006977
Set type: disease
Association: gene-disease associations by manual literature curation
Measurement: association by literature curation

Genes (58):
- NPPA (natriuretic peptide A)
- AGT (angiotensinogen)
- MYH9 (myosin heavy chain 9)
- REN (renin)
- NPPB (natriuretic peptide B)
- EDN1 (endothelin 1)
- MAPK1 (mitogen-activated protein kinase 1)
- MYH7 (myosin heavy chain 7)
- TGFB1 (transforming growth factor beta 1)
- MAPK3 (mitogen-activated protein kinase 3)
- NOS3 (nitric oxide synthase 3)
- CASP3 (caspase 3)
- BAX (BCL2 associated X, apoptosis regulator)
- CCL2 (C-C motif chemokine ligand 2)
- TNF (tumor necrosis factor)
- ACE (angiotensin I converting enzyme)
- NOS2 (nitric oxide synthase 2)
- FOS (Fos proto-oncogene, AP-1 transcription factor subunit)
- AVP (arginine vasopressin)
- BCL2 (BCL2 apoptosis regulator)
- PTGS2 (prostaglandin-endoperoxide synthase 2)
- IL6 (interleukin 6)
- IGF1 (insulin like growth factor 1)
- MMP2 (matrix metallopeptidase 2)
- VEGFA (vascular endothelial growth factor A)
- PDGFRB (platelet derived growth factor receptor beta)
- COL1A1 (collagen type I alpha 1 chain)
- FASLG (Fas ligand)
- CYBA (cytochrome b-245 alpha chain)
- KNG1 (kininogen 1)
- AKT1 (AKT serine/threonine kinase 1)
- MYH6 (myosin heavy chain 6)
- SERPINE1 (serpin family E member 1)
- ACTA2 (actin alpha 2, smooth muscle)
- ALB (albumin)
- PRL (prolactin)
- ACE2 (angiotensin converting enzyme 2)
- RELA (RELA proto-oncogene, NF-kB subunit)
- TIMP2 (TIMP metallopeptidase inhibitor 2)
- AGTR1 (angiotensin II receptor type 1)
- NR3C2 (nuclear receptor subfamily 3 group C member 2)
- NPR1 (natriuretic peptide receptor 1)
- SPP1 (secreted phosphoprotein 1)
- TIMP1 (TIMP metallopeptidase inhibitor 1)
- ADRB2 (adrenoceptor beta 2)
- SLC22A1 (solute carrier family 22 member 1)
- OXT (oxytocin/neurophysin I prepropeptide)
- FLT1 (fms related receptor tyrosine kinase 1)
- VCAM1 (vascular cell adhesion molecule 1)
- ICAM1 (intercellular adhesion molecule 1)
- CYP1A1 (cytochrome P450 family 1 subfamily A member 1)
- ABCB1 (ATP binding cassette subfamily B member 1)
- CASP9 (caspase 9)
- FN1 (fibronectin 1)
- SOD2 (superoxide dismutase 2)
- CAT (catalase)
- BDKRB2 (bradykinin receptor B2)
- SLC22A2 (solute carrier family 22 member 2)
